Organism: Xenopus laevis
Source: Alliance of Genome Resources disease annotations
Evidence codes: IEA electronic annotation

Associated genes (8):
- ifng.L (interferon gamma L homeolog): implicated via orthology, IEA based on IFNG (Hsa)
- ifng.S (interferon gamma S homeolog): implicated via orthology, IEA based on IFNG (Hsa)
- il10.L (interleukin 10 L homeolog): implicated via orthology, IEA based on IL10 (Hsa)
- il10.S (interleukin 10 S homeolog): implicated via orthology, IEA based on IL10 (Hsa)
- il6.L (interleukin 6 L homeolog): implicated via orthology, IEA based on IL6 (Hsa)
- il6.S (interleukin 6 S homeolog): implicated via orthology, IEA based on IL6 (Hsa)
- slc4a1.L (solute carrier family 4 member 1 (Diego blood group) L homeolog): marker via orthology, IEA based on SLC4A1 (Hsa)
- slc4a1.S (solute carrier family 4 member 1 (Diego blood group)S homeolog): marker via orthology, IEA based on SLC4A1 (Hsa)

Disease: glucosephosphate dehydrogenase deficiency
A carbohydrate metabolic disorder that is characterized by abnormally low levels of glucose-6-phosphate dehydrogenase (abbreviated G6PD or G6PDH).
Identifier: DOID:2862
Synonyms: deficiency of G-6PD; deficiency of glucose 6 phosphate dehydrogenase; G6PD deficiencies; G6PD Deficiency; Glucose-6-Phosphate Dehydrogenase Deficiencies; Glucose 6 Phosphate Dehydrogenase Deficiency
Parent terms: is a carbohydrate metabolic disorder; is a congenital hemolytic anemia
